LIMK1
Homo sapiens, Harmonizome dataset Pathway Commons Protein-Protein Interactions

LIM domain kinase 1. There are approximately 40 known eukaryotic LIM proteins, so named for the LIM domains they contain. LIM domains are highly conserved cysteine-rich structures containing 2 zinc fingers. Although zinc fingers usually function by binding to DNA or RNA, the LIM motif probably mediates protein-protein interactions. LIM kinase-1 and LIM kinase-2 belong to a small subfamily with a unique combination of 2 N-terminal LIM motifs and a C-terminal protein kinase domain. LIMK1 is a serine/threonine kinase that regulates actin polymerization via phosphorylation and inactivation of the actin binding factor cofilin. This protein is ubiquitously expressed during development and plays a role in many cellular processes associated with cytoskeletal structure. This protein also stimulates axon growth and may play a role in brain development. LIMK1 hemizygosity is implicated in the impaired visuospatial constructive cognition of Williams syndrome. Alternative splicing results in multiple transcript variants encoding distinct isoforms.[provided by RefSeq, Feb 2011] (NCBI Entrez Gene Database, 3984)

Link: http://www.ncbi.nlm.nih.gov/gene/3984
Set type: interacting protein
Association: protein-protein associations from low-throughput or high-throughput protein-protein interaction data
Measurement: association by data aggregation

Genes (255):
AAK1, ABCA1, ABL1, ABL2, ACAD11, ACOX3, ACTA1, ACTB, ACTN4, ACVR1, ACVR1B, ACVR2B, ADAM28, ADCK1, ADK, AFF4, ALDOA, ALK, ALPK3, ANAPC5, ANAPC7, ANP32A, ANXA2, AP2A1, AP2B1,
AP2M1, APP, ARAF, ARHGEF28, ARRB1, ARRB2, ATAD3B, ATF2, ATP5F1A, ATP5F1B, ATP5F1C, AURKA, AURKB, AXL, AZI2, BMP2K, BMPR1A, BMPR2, BRAF, BRD3, BTK, C2CD5, CAD, CAMK2B, CAMK2D,
CAMK2G, CAMKK2, CASP3, CCNH, CDC37, CDC42BPA, CDK1, CDK12, CDK2, CDK5, CDK7, CDK9, CDKN1C, CFL1, CFL2, CLK1, COQ8A, CSK, CSNK1A1, CSNK1D, CSNK1E, CSNK1G3, CSNK2A1, CSNK2A2, CSNK2B,
DCK, DCTPP1, DDR1, DOK1, DOK2, DSTN, DYRK1A, EFNB1, EFNB2, EFNB3, EIF2AK1, EIF2AK4, EIF3J, ELAVL1, EPHA2, EPHB1, EPHB2, EPHB3, EPHB4, EPHB6, FER, FES, FGFR1, FRYL, FYN,
G3BP1, GAK, GAPVD1, GFPT1, GRAMD1A, GSK3A, GSK3B, H1-1, HCK, HIPK1, HRNR, HSP90AA1, HSP90AB1, HSPA1B, HSPA4, HSPA5, HSPA8, HSPA9, HUNK, IKBKE, INPPL1, IRAK1, JAK1, JAK2, KIT,
LATS1, LIMK2, LSM14A, LYN, MAP2K1, MAP2K2, MAP3K1, MAP3K11, MAP3K2, MAP3K3, MAP3K4, MAP4K2, MAP4K3, MAP4K5, MAPK1, MAPK14, MAPK3, MAPK6, MAPK9, MAPKAPK2, MARK2, MARK3, MARK4, MBP, MELK,
MERTK, MLLT1, MMP14, MNAT1, MST1R, NCK2, NEK11, NEK9, NLK, NQO2, NRG1, NRP1, NTRK1, NUAK1, ONECUT1, PAK1, PAK2, PAK3, PAK4, PAK5, PAK6, PDE4A, PDHA1, PDPK1, PHKB,
PIP4K2C, PKMYT1, PKN1, PKN3, PLK4, PLXNA1, PLXNA2, PLXNA3, PLXNA4, PRKAA1, PRKAB1, PRKAB2, PRKACA, PRKCA, PRKCB, PRKCD, PRKCQ, PRKD2, PRKDC, PRKN, PTK2, PTK2B, PTPN18, PXN, RAC1,
RHOA, RHOB, RHOC, RIPK2, RLIM, ROCK1, ROCK2, RPS6KA1, RPS6KA2, RPS6KA3, SACK1A, SEC16A, SEMA3A, SHC1, SIK2, SIK3, SLK, SPEG, SRC, SRPK1, SRRM2, SSB, SSH1, SSH2, SSH3,
STK16, STK4, SYK, TANK, TAOK1, TAOK3, TBK1, TBKBP1, TEC, TESK2, TGFBR1, TMEM94, TMX1, TNFRSF14, TNIK, TNK1, TNK2, TRAF2, TTN, TUBA1B, TYK2, UBC, ULK3, WEE1, YES1,
YWHAE, YWHAG, YWHAH, YWHAQ, YWHAZ
